Metabotropic glutamate receptor group II pathway
Homo sapiens, Harmonizome dataset PANTHER Pathways

Link: http://www.pantherdb.org/pathway/pathDetail.do?clsAccession=P00040
Set type: pathway
Association: protein-pathway associations from curated pathways
Measurement: association by literature curation

Genes (29):
VAMP3, CACNB1, PRKAR2A, CACNA1B, PRKX, CACNA1E, PRKAR1A, VAMP2, SNAP25, GRM2, SNAP29, PRKAR1B, GNAI1, GNAT2, CACNA1A, STX1A, PRKACA, PRKACB, VAMP1, SNAP23, PRKAR2B, GNAI3, GNAO1, STX1B, VAMP8,
ADCY10, GRM3, GNAI2, PRKACG
